# intracellular water homeostasis

Organism: Bos taurus
Source: Gene Ontology annotations
Aspect: biological process
Evidence codes: IBA biological aspect of ancestor; IEA electronic annotation; ISS sequence or structural similarity

A homeostatic process involved in the maintenance of a steady state level of water within a cell.

Genes annotated directly (6):
- A0AAF6YHR7: involved in, IEA
- AQP1 (aquaporin 1): involved in, ISS
- AQP12 (aquaporin 12): involved in, IBA
- AQP4 (aquaporin 4): involved in, ISS; IEA
- CLN3 (CLN3 lysosomal/endosomal transmembrane protein, battenin): involved in, IEA
- SCT (secretin): involved in, ISS

Identifier: GO:0009992
Synonyms: cellular water homeostasis
Parent terms: is a cell volume homeostasis; is a intracellular chemical homeostasis
